Organism: Homo sapiens
Source: Enrichr library lncHUB lncRNA Co-Expression
Set type: genes whose expression correlates most with the named gene across public RNA-seq samples
Resource: https://amp.pharm.mssm.edu/lnchub/

Genes (100):
ACADSB, ACSL3, ANGEL2, APOOL, AR, ARFGEF3, ARMCX5, BBS4, BLTP3B, CCDC125, CDYL2, COG3, CTR9, CUX2, DBT, DCAF6, DCLRE1A, DDI2, DHTKD1, DMXL1, DOP1B, EIF2AK4, ENTPD5, ERGIC1, ERICH6B,
FAN1, FBXO25, FBXO38, FOXA1, GCFC2, GIGYF2, GMCL2, HEATR5B, HLCS, HSD17B4, IQGAP2, LARP4, LONP2, MACO1, MCCC2, MCEE, METTL14, MIA3, MIOS, MMUT, MSH3, MTARC1, NCOA2, ODR4, PCMTD2,
PCNX4, PEX11A, PGM3, PHOSPHO2, PIGN, PLPP6, PPM1A, RAB6C, RBM18, RDH11, RFC1, RGPD3, SAR1B, SATL1, SEC22C, SECISBP2, SEL1L, SEPTIN14, SKIC3, SLC25A16, SLC30A4, SLC39A9, SMIM14, SORD, SPG11,
STEAP2, SWT1, TAB3, TAF1L, THAP6, THUMPD1, TLK1, TMEM135, TMEM192, TMEM268, TMEM87A, TP53INP1, TRAPPC11, TSNAX-DISC1, TUT7, TXNDC16, USP33, VPS54, YIPF6, ZNF24, ZNF30, ZNF350, ZNF550, ZNF613, ZNF615

Set: LINC00266-4P
